# GABA aminotransferase deficiency

Organism: Caenorhabditis elegans
Source: Alliance of Genome Resources disease annotations
Evidence codes: IEA electronic annotation

A gamma-amino butyric acid metabolism disorder that is characterized by a defect in the gene coding for gamma-aminobutyrate transaminase, which is responsible for catabolism of gamma-aminobutyric acid (GABA), an important, mostly inhibitory neurotransmitter in the central nervous system, into succinic semialdehyde.

Associated genes (1):
- gta-1 (putative 4-aminobutyrate aminotransferase, mitochondrial): implicated via orthology, IEA based on ABAT (Hsa)

Identifier: DOID:0060174
Synonyms: 4 alpha aminobutyrate transaminase deficiency; GABA-transaminase deficiency; Gamma aminobutyrate transaminase deficiency; gamma aminobutyric acid transaminase deficiency; gamma-amino butyric acid transaminase deficiency
Parent terms: is a gamma-amino butyric acid metabolism disorder; is a amino acid metabolic disorder
